# gastritis

Organism: Caenorhabditis elegans
Source: Alliance of Genome Resources disease annotations
Evidence codes: IEA electronic annotation

A stomach disease that is an inflammation of the lining of the stomach.

Associated genes (7):
- trpa-1 (Ion transport domain-containing protein;Transient receptor potential cation channel subfamily A member 1 homolog): marker via orthology, IEA based on Trpa1 (Rno)
- gst-23 (Glutathione S-transferase): implicated via orthology, IEA based on GSTM1 (Hsa)
- ocr-1 (ANK_REP_REGION domain-containing protein;Ion transport domain-containing protein): marker via orthology, IEA based on Trpv1 (Rno)
- osm-9 (Ion transport domain-containing protein): marker via orthology, IEA based on Trpv1 (Rno)
- gst-10 (Glutathione S-transferase P 10;glutathione transferase): implicated via orthology, IEA based on GSTM1 (Hsa)
- ocr-4 (Ion transport domain-containing protein): marker via orthology, IEA based on Trpv1 (Rno)
- arx-3 (Actin-related protein 2/3 complex subunit): implicated via orthology, IEA based on ARPC1B (Hsa)

Further genes annotated to more specific terms (5):
nkb-2, nkb-1, gsr-1, ptp-2, nkb-3

Identifier: DOID:4029
Synonyms: Gastritides
Parent terms: is a gastroenteritis; is a stomach disease
Child terms with annotated genes: alcoholic gastritis (1); atrophic gastritis (4)
